Organism: Homo sapiens
Source: Orphanet rare diseases and associated genes

Associated genes (1):
- AP1S2 (adaptor related protein complex 1 subunit sigma 2): disease-causing germline mutation(s), PMID:23756445

Disease: X-linked intellectual disability-Dandy-Walker malformation-basal ganglia disease-seizures syndrome
A rare central nervous system malformation characterized by severe intellectual deficit, early hypotonia with progression to spasticity and contractures, choreoathetosis, seizures, dysmorphic face (long face with prominent forehead), and brain imaging abnormalities such as Dandy-Walker malformation, and iron deposition.
Identifier: ORPHA:1568
Parent terms: is a Syndrome with a Dandy-Walker malformation as a major feature; is a Multiple congenital anomalies/dysmorphic syndrome-intellectual disability; is a Genetic syndrome with a Dandy-Walker malformation as a major feature; is a Genetic multiple congenital anomalies/dysmorphic syndrome-intellectual disability; is a Syndromic genetic disorder with strabismus; is a Syndromic disorder with strabismus
